UDP phosphatase activity
Schizosaccharomyces pombe, Gene Ontology annotations

Catalysis of the reaction: UDP + H2O = UMP + phosphate.

Identifier: GO:0045134
Synonyms: UDP phosphohydrolase activity; uridine-diphosphatase activity
Parent terms: is a nucleoside diphosphate phosphatase activity
Aspect: molecular function
Evidence codes: IBA biological aspect of ancestor; IDA direct assay

Genes annotated directly (2):
- ynd1 (apyrase): enables, IDA PMID:12686557; IBA
- gda1 (guanosine diphosphatase): enables, IDA PMID:12686557; IDA PMID:14612233; IBA
